Organism: Canis lupus familiaris
Source: Gene Ontology annotations
Aspect: biological process
Evidence codes: IBA biological aspect of ancestor; IEA electronic annotation

Genes annotated directly (1):
- AARS2: involved in, IBA; IEA

GO term: mitochondrial alanyl-tRNA aminoacylation
The process of coupling alanine to alanyl-tRNA in a mitochondrion, catalyzed by alanyl-tRNA synthetase. In tRNA aminoacylation, the amino acid is first activated by linkage to AMP and then transferred to either the 2'- or the 3'-hydroxyl group of the 3'-adenosine residue of the tRNA.
Identifier: GO:0070143
Parent terms: is a alanyl-tRNA aminoacylation; is a tRNA aminoacylation for mitochondrial protein translation
